Organism: Rattus norvegicus
Source: miEAA, GO Annotations indirect mature

microRNAs (2):
- rno-miR-378a-3p
- rno-miR-378a-5p

microRNA set: peptidyl-prolyl cis-trans isomerase activity (GO:0003755)
